sclerosing cholangitis
Xenopus laevis, Alliance of Genome Resources disease annotations

Chronic inflammatory disease of the BILIARY TRACT. It is characterized by fibrosis and hardening of the intrahepatic and extrahepatic biliary ductal systems leading to bile duct strictures, CHOLESTASIS, and eventual BILIARY CIRRHOSIS.

Identifier: DOID:14268
Synonyms: fibrosing cholangitis; ISOLATED NEONATAL SCLEROSING CHOLANGITIS; Sclerosing Cholangiitides; Sclerosing Cholangiitis; Sclerosing Cholangitides
Parent terms: is a cholangitis
Child terms with annotated genes: primary sclerosing cholangitis (13)
Evidence codes: IEA electronic annotation

Associated genes (2):
- dcdc2.L (doublecortin domain containing 2 L homeolog): implicated via orthology, IEA based on DCDC2 (Hsa)
- dcdc2.S (doublecortin domain containing 2 S homeolog): implicated via orthology, IEA based on DCDC2 (Hsa)

Further genes annotated to more specific terms (13):
- cftr.L (cystic fibrosis transmembrane conductance regulator L homeolog)
- cftr.S (cystic fibrosis transmembrane conductance regulator S homeolog)
- gnrhr.L (gonadotropin releasing hormone receptor L homeolog)
- krt18.3.L (keratin 18, gene 3 L homeolog)
- krt18.3.S (keratin 18, gene 3 S homeolog)
- krt18.L (keratin 18, type I, gene 1 L homeolog)
- krt18.S (keratin 18, type I, gene 1 S homeolog)
- tnf.L (tumor necrosis factor L homeolog)
- tnf.S (tumor necrosis factor S homeolog)
- vdr.L (vitamin D receptor L homeolog)
- vdr.S (vitamin D receptor S homeolog)
- vegfa.L (vascular endothelial growth factor A L homeolog)
- vegfa.S (vascular endothelial growth factor A S homeolog)
